Organism: Homo sapiens
Source: Probes & Drugs

Targets (6):
- KDR (kinase insert domain receptor): biochemical pActivity 6.2
- MYLK3 (myosin light chain kinase 3): inhibitor; biochemical pActivity 5.72
- CSNK1A1 (casein kinase 1 alpha 1): inhibitor; biochemical pActivity 5.67
- TP53RK (TP53 regulating kinase): inhibitor; biochemical pActivity 5.78
- GSK3B (glycogen synthase kinase 3 beta): biochemical pActivity 6.21
- PKN2 (protein kinase N2): inhibitor; biochemical pActivity 5.63

Compound: GW819230X
